Phenotype: Kupffer's vesicle development
Species: Danio rerio
Database: ZFIN single-gene phenotypes, by affected structure or process
Description: The progression of the Kupffer's vesicle over time from its initial formation until its mature state. The Kupffer's vesicle is a small but distinctive epithelial sac containing fluid, located midventrally posterior to the yolk cell or its extension, and transiently present during most of the segmentation period.
Identifier: GO:0070121
Synonyms: KV development
Parent terms: is a animal gross anatomical part developmental process
Aspect: biological process

Genes whose perturbation gives this phenotype (27):
- bbip1 (BBSome interacting protein 1): (disrupted) WT + MO1-bbip1 ZDB-PUB-081218-23
- bbs7 (Bardet-Biedl syndrome 7): (disrupted) WT + MO1-bbs7 ZDB-PUB-140619-9
- cfap418 (cilia and flagella associated protein 418): (disrupted) WT + MO1-cfap418 ZDB-PUB-160325-8; (disrupted) WT + MO2-cfap418 ZDB-PUB-160325-8
- cftr (CF transmembrane conductance regulator): (decreased process quality) cftr<pd1048/pd1048>; s870Tg ZDB-PUB-130403-23; (arrested) cftr<scu101/scu101> (AB) ZDB-PUB-180624-4; (decreased process quality) cftr<pd1049/pd1049> ZDB-PUB-130403-23; 3 more
- cnpy1 (canopy FGF signaling regulator 1): (decreased process quality) WT + MO1-cnpy1 ZDB-PUB-110609-42
- efnb2b (ephrin B2b): (decreased process quality) TU + MO2-efnb2b ZDB-PUB-160612-7
- ephb4b (eph receptor B4b): (decreased process quality) ephb4b<tsu25/tsu25>; s870Tg ZDB-PUB-160612-7; (decreased process quality) ephb4b<tsu25/tsu25> ZDB-PUB-160612-7; (decreased process quality) s870Tg + MO2-ephb4b ZDB-PUB-160612-7
- fgf2 (fibroblast growth factor 2): (process quality) AB + MO1-fgf2 ZDB-PUB-130927-31
- gjc4b (gap junction protein gamma 4b): (arrested) WT + MO1-gjc4b ZDB-PUB-091023-7
- gmnn (geminin DNA replication inhibitor): (disrupted) AB + MO2-gmnn ZDB-PUB-110519-30
- grk5l (G protein-coupled receptor kinase 5 like): (decreased process quality) WT + MO1-grk5l ZDB-PUB-130904-35
- itgav (integrin subunit alpha V): (disrupted) ha01Tg + MO1-itgav ZDB-PUB-100929-2
- itgb1b (integrin subunit beta 1b): (disrupted) ha01Tg + MO3-itgb1b ZDB-PUB-100929-2
- lamb1a (laminin subunit beta 1a): (decreased process quality) lamb1a<s804/s804> ZDB-PUB-130709-51
- llgl2 (LLGL scribble cell polarity complex component 2): (decreased process quality) AB/TU + MO1-llgl2 ZDB-PUB-130403-12
- myo1d (myosin 1D): (decreased process quality) myo1d<pt31a/pt31a>; pt21Tg ZDB-PUB-180825-4; (decreased process quality) myo1d<pt31a/pt31a> ZDB-PUB-180825-4
- pkd2 (polycystic kidney disease 2): (process quality) WT + MO3-pkd2 + MO9-pkd2 ZDB-PUB-151004-3
- prickle1a (prickle homolog 1a): (disrupted) s870Tg + MO1-prickle1a ZDB-PUB-101004-8; (disrupted) WT + MO2-prickle1a ZDB-PUB-101004-8; (disrupted) WT + MO1-prickle1a ZDB-PUB-101004-8
- prickle2b (prickle homolog 2b): (disrupted) WT + MO3-prickle2b ZDB-PUB-140619-9
- rfx2 (regulatory factor X, 2 (influences HLA class II expression)): (decreased process quality) WT + MO2-rfx2 ZDB-PUB-120112-1
- sdc2 (syndecan 2): (process quality) AB + MO5-sdc2 ZDB-PUB-130927-31; (process quality) s870Tg + MO5-sdc2 ZDB-PUB-130927-31
- tbx16 (T-box transcription factor 16): (process quality) tbx16<b104/b104> ZDB-PUB-130927-31
- tbxta (T-box transcription factor Ta): (process quality) tbxta<b195/b195> ZDB-PUB-961014-748; (process quality) tbxta<b160/b160> (AB) ZDB-PUB-961014-748
- trim32 (tripartite motif containing 32): (disrupted) WT + MO1-trim32 ZDB-PUB-081218-23
- ttc8 (tetratricopeptide repeat domain 8): (disrupted) TL + MO3-ttc8 ZDB-PUB-100726-9
- vangl2 (VANGL planar cell polarity protein 2): (disrupted) vangl2<m209/m209> ZDB-PUB-100726-9
- wdr18 (WD repeat domain 18): (disrupted) AB + MO1-wdr18 ZDB-PUB-110901-31
